Phenotype: resistance to chemicals: increased (sporidesmin A)
Species: Saccharomyces cerevisiae S288C
Database: Saccharomyces Genome Database phenotype annotations
Parent terms: is a resistance to chemicals: increased

Genes whose perturbation gives this phenotype (1):
- PDR5 (ATP-binding cassette multidrug transporter PDR5): overexpression, classical genetics PMID:8307980
